# receptor localization to synapse (GO:0097120)

Organism: Danio rerio
Source: FishEnrichr library GO Biological Process GeneRIF Predicted zscore
Set type: genes predicted for the term from their co-expression with genes already linked to it

Genes (88):
ascl1b, evx2, rbm24b, smyd1a, lef1, pvalb7, gna13a, nkx6-1, meis3, ngs, ldb3a, znf385c, unc45b, crb3a, dld, mef2ca, col2a1a, fgf4, ppp2r3a, col4a5, frem3, crabp2a, hoxb8a, cdon, myod1,
isl2a, sgca, col11a2, dla, col2a1b, hgfa, fras1, cavin4b, alcama, col4a6, vdac2, neurog1, matn1, tmod4, boc, foxc1a, dbx1b, notch3, epha4a, nes, gli1, fgfr2, col18a1a, myo18aa, plod1a,
smyd1b, slc6a9, arxa, nkx6-2, sema3aa, cav3, six1b, hoxc9a, sulf1, sox21a, pitx3, ackr3b, atp1a2a, srgap2, mybpc1, tnnt2c, egfl6, cav1, mylpfa, hoxd4a, mybpc2b, nme2b.2, stac3, jam3b, meis1b,
hoxb4a, atf6, hspg2, atp2a1, nr2f1a, hsp90aa1.1, spns2, mdka, dtnba, rapsn, smyhc1, myf6, tnnt3a
